Relations of Homo sapiens SPRR2B in MSigDB transcription factor motif sets, through Pathway Commons

SPRR2B has its expression controlled by POU2F1.